Compound: 6-Oxo-PGF1alpha
Species: Homo sapiens
Database: DSigDB
Evidence: text mining of abstracts

Genes named with it (2):
- EDN1 (endothelin 1): PMID 24490517, 22799041, 20456838, 20456838, 22574584, 22574584
- OPTN (optineurin): PMID 20545202, 20545202, 21473155, 21710751, 21710751
